Gene set: MP:0011107 embryonic lethality between somite formation and embryo turning, incomplete penetrance
Species: Mus musculus
Database: Enrichr library MGI Mammalian Phenotype 2017
Set type: genes associated with a phenotype

Genes (16):
- Eef1e1 (eukaryotic translation elongation factor 1 epsilon 1)
- Pdcd10 (programmed cell death 10)
- Med1 (mediator complex subunit 1)
- Stim1 (stromal interaction molecule 1)
- Myl1 (myosin, light polypeptide 1)
- Ilk (integrin linked kinase)
- Fgl2 (fibrinogen-like protein 2)
- Lig3 (ligase III, DNA, ATP-dependent)
- Rgs4 (regulator of G-protein signaling 4)
- Gne (glucosamine (UDP-N-acetyl)-2-epimerase/N-acetylmannosamine kinase)
- Kmt2b (lysine (K)-specific methyltransferase 2B)
- Tnnt2 (troponin T2, cardiac)
- Slc34a2 (solute carrier family 34 (sodium phosphate), member 2)
- Smad4 (SMAD family member 4)
- Ctdnep1 (CTD nuclear envelope phosphatase 1)
- Cops6 (COP9 signalosome subunit 6)
